Organism: Homo sapiens
Source: Probes & Drugs

Targets (5):
- ACVR1 (activin A receptor type 1): inhibitor; biochemical pActivity 7.64
- ACVRL1 (activin A receptor like type 1): inhibitor; biochemical pActivity 6.49
- BMPR1A (bone morphogenetic protein receptor type 1A): inhibitor; biochemical pActivity 6.04
- BMPR1B (bone morphogenetic protein receptor type 1B): inhibitor; biochemical pActivity 5.48
- TGFBR1 (transforming growth factor beta receptor 1): inhibitor; biochemical pActivity 5.2

Compound: zilurgisertib
